Organism: Drosophila melanogaster
Source: Gene Ontology annotations
Aspect: biological process
Evidence codes: HMP high-throughput mutant phenotype; IEP expression pattern; IMP mutant phenotype

Genes annotated directly (21):
- ago (archipelago): involved in, IMP PMID:17976568
- arm (armadillo): involved in, IMP PMID:11003842; IMP PMID:14597571
- bnl (branchless): involved in, IMP PMID:12034756
- btl (breathless): involved in, IMP PMID:12034756
- caps (capricious): involved in, IMP PMID:16764850
- Cdc42 (Cell division cycle 42): involved in, IMP PMID:12034756
- dnd (dead end): involved in, IMP PMID:17919535; IMP PMID:18083504; IMP PMID:27323327
- dysf (dysfusion): involved in, IEP PMID:12897136; IMP PMID:12897136; IMP PMID:16914738
- ed (echinoid): involved in, IMP PMID:20730906
- esg (escargot): involved in, IMP PMID:9012491
- foi (fear-of-intimacy): involved in, IMP PMID:12702650
- form3 (formin 3): involved in, IMP PMID:15385168
- gammaCOP (Coat Protein (coatomer) gamma): involved in, IMP PMID:18802472
- pyd (polychaetoid): involved in, IMP PMID:16782014; HMP PMID:21750678
- Sec5 (Secretory 5): involved in, IMP PMID:17919535; IMP PMID:18083504
- shg (shotgun): involved in, IMP PMID:14597571
- shot (short stop): involved in, IMP PMID:11880359; IEP PMID:14597571
- stac (staccato): involved in, IMP PMID:27323327
- trn (tartan): involved in, IMP PMID:16764850
- ttk (tramtrack): involved in, IMP PMID:17881489
- wg (wingless): involved in, IMP PMID:11003842

GO term: branch fusion, open tracheal system
Fusing of specific tracheal branches in an open tracheal system to branches from neighboring hemisegments to form a continuous tracheal network. Branch fusion is mediated by individual cells at the tip of each branch, which contact a similar cell and undergo a coordinated series of morphogenetic events that create a bicellular fusion joint.
Identifier: GO:0035147
Synonyms: tracheal branch fusion
Parent terms: is a tube fusion; part of branching involved in open tracheal system development
